Organism: Homo sapiens
Source: miEAA, miRPathDB GO Molecular function mature

microRNAs (7):
hsa-let-7c-5p, hsa-miR-125b-5p, hsa-miR-15a-5p, hsa-miR-138-5p, hsa-miR-195-5p, hsa-miR-7112-5p, hsa-miR-15b-5p

microRNA set: retinoic acid receptor binding
